resistance to chemicals: normal (2-deoxy-D-glucose)
Candida albicans SC5314, Candida Genome Database phenotype annotations

Parent terms: is a resistance to chemicals: normal

Genes whose perturbation gives this phenotype (1):
- XOG1 (glucan 1,3-beta-glucosidase): null, homozygous diploid, classical genetics PMID:9308184
